PLEKHM3
Homo sapiens, miEAA, NPInter mature

microRNAs (5):
- hsa-miR-27b-3p
- hsa-miR-186-3p
- hsa-miR-27a-3p
- hsa-miR-124-3p
- hsa-miR-3140-3p
